Organism: Homo sapiens
Source: ChEA3 tissue library, skin
Content: genes co-expressed with the factor in samples of this tissue

Co-expressed genes (300):
PTCHD3P3, KRT18P45, PROK1, KRT18P43, GCSHP1, RP1-190J20.2, RP11-38C17.1, MEAF6P1, MTRF1LP1, ATP6V1G1P4, CENPBD2P, RPL21P24, RPS12P2, ZNF771, RTL5, AC009950.1, KRT18P49, DDX11L16, KRT18P20, ATP4A, TMEM169, OR7E13P, SNX18P10, NFU1P2, AC009474.2,
OR7E26P, KB-1042C11.1, FXN, CTD-2521M24.13, EIF4A2P4, RP11-191A15.1, SLC6A16, MAGIX, RP11-1012A1.7, COX7BP2, RBM22, RP3-354N19.3, CFAP74, AC087163.2, SPTLC1P3, ASZ1, RP11-339B9.1, PIP4P1, NPIPB11, CTD-2369P2.12, RP11-700P18.1, CTD-2583A14.10, NAP1L6P, RP11-583F2.6, RP11-463M14.1,
RP11-428G5.6, MYL12BP1, AC073987.2, RP11-1099M24.8, OR7E104P, DYNLL1P1, SNX27, ZMYND10, SLC22A10, RP11-366L18.1, RPS29P24, RP11-274B21.2, MTND3P3, TBC1D3P4, RP11-468N14.3, SHF, CYP2A13, ZNF415P1, TBC1D22A, IL6STP1, ZIC1, ANO3, KRT18P9, PLEKHG2, RP11-472I20.6,
RP11-13L2.1, SPDYE17, RP11-415D17.1, C8orf34, KRTAP15-1, RP11-431K24.2, ETF1P3, OFD1P12Y, TBC1D19, ANKRD33, ARX, SMIM35, PIN4, HNRNPDP1, GPR141, PGBD1, DENND6B, DUSP18, OR10V2P, MIOX, HIGD1B, TPT1P12, HLCS, KIAA0753, RPL7P32,
RP11-481A20.10, RPS3AP47, AGAP1, AC068724.1, TSC2, PIH1D2, H2BP1, KRT18P39, RP11-769N21.2, CFAP206, CCDC60, MTND3P7, PITX2, TCP11X2, CDY6P, RP11-570P14.1, RPL23AP48, RBM8B, TMIE, HMGB3P17, MYL10, HSP90AB3P, OR7E36P, C1QTNF3-AMACR, AP001506.1,
RP11-179H18.5, TEKT3, RP11-485M7.1, OR2W2P, MRPS21P6, CYP2B7P, VSIG1, OR6U2P, RNFT1P2, DRC2, OR2W1, PABPC1P5, GOLGA2P9, GNRHR, PXT1, NPM1P24, CDH17, DNAH9, RP11-817O13.1, SNTN, NOS2P4, PAX5, SUB1P3, RP11-74M13.3, B9D2,
ARHGEF10, AP5S1, PRKD1, MS4A15, CYCSP38, AC007041.2, LRCH4, RP5-827A12.2, RP3-407E4.3, RP4-735N21.1, AC114812.9, DNAAF1, RP11-479F13.1, EGFEM1P, RP11-95P9.1, RPL29P3, PGCKA1, RP11-726G23.6, OPRK1, REDIC1, RPSAP7, MIPEPP1, RP11-803B1.2, ZDHHC20P3, KRT18P27,
DNAH3, MTND3P9, LIMS3, UQCRFS1P3, MTND2P9, RP1-153P14.3, MTND3P8, MTND4LP10, OR7E37P, DTX2P1, OR2S2, MYCBPAP, RP11-476B13.2, RP11-6J24.3, ADARB2, IFT57, AC079395.1, VDAC1P11, HSP90AA2P, NEURL2, RP11-1O2.2, AGBL2, RP11-279O22.1, ERMN, GAPDHP23,
AURKAP1, RP3-382I10.2, AC019097.7, CCDC180, KATNBL1P6, AC106883.1, ODAD2, RP5-1065J22.2, RP11-715G15.2, ATP8B5P, MTND2P39, LRRC36, PHACTR4, RP11-104D21.1, TBXA2R, CDHR3, OR7E155P, CBX3P3, AQP4, PRELID3BP5, MTCO1P21, VWA3B, MTND4LP21, KIR2DL4, SRSF9P1,
OR10D1P, RGS22, RSPH1, AC018641.7, RP11-351O2.2, PTCHD3P1, RP11-568A7.1, KCNJ11, NTN5, RP11-550I15.1, MYO1H, RP11-629B11.4, SCRN3, OR5P1P, RPS6P20, CERS5, TMEM266, DRC12, NANOGP4, AL513523.1, AL513523.2, OR5B17, RP11-445P19.2, CTD-3148I10.9, TUBA4B,
GU182353.1, AC009286.1, CYP2C8, IL5RA, CYCSP11, TUBD1, BNIP3P1, RP3-388N15.2, COQ10A, CFAP99, RP11-531F16.3, PRR29, RP5-859I17.2, SULT1C5P, ARNT2, PPP1R8P1, WDR49, SVOP, LIPC, MMP19, RP11-129G17.2, GAGE12B, NUTM2F, MTCYBP1, CTD-2272G21.1,
MTCO3P46, CENPUP2, TTYH1, RP11-141C7.3, RP11-702M1.2, RP11-182J1.14, STIP1P3, AC136289.1, NCAPGP2, RP11-113D19.9, FBXO24, RP11-434C1.6, TMEM97P2, SFTPA1, IGKV1OR2-118, RP11-606M12.1, SAXO2, HMGN1P8, MGAT4EP, AC073464.11, C11orf16, RP11-748H22.2, BANP, CYP46A4P, RP11-338I24.1

Transcription factor: IKZF4 (IKAROS family zinc finger 4)
